Organism: Homo sapiens
Source: ChEA3 tissue library, other lower GI
Content: genes co-expressed with the factor in samples of this tissue

Co-expressed genes (300):
PRAF2, DCTN3, HCFC1R1, SNHG32, YIF1A, NTMT1, SEC61B, TMED1, CAVIN3, TMEM256-PLSCR3, ISOC2, ECSIT, GET3, THAP8, FKBP11, IFI27L2, RPL18, BAD, BCKDHA, C12orf57, RPS15A, TIMM13, SUPT4H1, MLST8, NPM3,
AC012314.1, AC012314.2, AC012314.3, AC012314.4, AC012314.5, AC012314.6, ATOX1, VAMP5, PEMT, DDAH2, DRAP1, UBXN1, URM1, AP2S1, STOML2, NHP2, SELENOM, LAMTOR1, EIF3G, RP11-196G11.1, ERCC1, COX7A1, MRPS24, BABAM1, RARRES2,
SSR2, SNRPD2, WDR83OS, NUDT16L1, FIBP, TXN2, LDOC1, LY6E, B3GAT3, RNASEK, CUTA, DNAJC30, RABAC1, CUEDC2, PIN1, RHOG, LSM2, ADISSP, FLYWCH2, UQCRH, GPR137, DPM2, EMP3, COPS9, RPS23,
R3HCC1, USE1, RBM42, PNKD, RTL8A, PSMB6, MAD2L2, POLR2F, DNAJC4, RPS5, ATP5PO, RNASEH2C, TMEM9, RAMP1, PDLIM4, NPC2, MANBAL, MRPL51, WBP1, RNH1, NDUFA11, PSMD8, PPIH, ZNF581, COMMD1,
JOSD2, NTHL1, MRPS6, COMMD6, MRPS18B, DDX49, RPP25L, FIS1, GALK1, MRPS11, STX10, PSMB5, RNF25, ZNF428, LAMTOR4, JAGN1, POLR2E, TOMM7, NDUFB7, HIGD2A, ATRAID, AIP, SLC25A6, COX6C, SF3A2,
IFITM1, SGTA, TSSC4, BTF3, C14orf119, UROD, NSMCE1, NBDY, NDUFAF3, KDELR1, CKLF, PSMB7, PRDX4, TSPAN4, NME1, IFITM2, PAM16, CCDC124, RPS13, ARL2, PRDX2, RAB34, MRPL4, MRPL11, NOB1,
ELOF1, APOBEC3C, HSD17B10, PLTP, RPS17, FAM32A, PPP1R14A, NUBP2, FXYD1, LSM10, TADA3, CHID1, RWDD1, NME2, A1BG, NXT1, BANF1, DMAC1, NPRL2, TOMM6, RTL8C, LINC02572, CCS, PARK7, POLR2G,
MYG1, NFKBIL1, RPL18A, BEX3, MRPL43, NDUFB2, RBP1, RPL29, RPLP1, RPS29, SYNGR1, SCAND1, UXT, UQCC2, FXYD5, ST6GALNAC4, GPS1, RNF7, ALKBH2, NKIRAS2, FDX2, COPS6, ARFRP1, GPX7, SF3B5,
TMEM11, NDUFAF2, SNRPB, MPV17, UBL7, ACD, DNAJC19, NDUFA12, CDK5, RAB24, HAX1, ELP6, PRDX6, LSM7, BLVRB, DNPH1, EIF3K, NUDT1, MRPL37, SNX17, PLOD3, NAXE, CREB3, NDUFS3, ATP6V1F,
SELENOH, RPS12, NABP2, DAD1, SWI5, LHPP, PSMD9, IDH3G, METTL1, ZNF593, RPL8, MRPL34, TCEA2, APRT, OXA1L, ANAPC11, ESS2, IFI35, NUTF2, ZMAT5, COXFA4, B4GALT7, TRAPPC1, NAT14, HAAO,
RGS10, NDUFB8, NOSIP, SERPINF1, HSPB1, CD99, STX8, PSME1, ABHD8, RPLP2, RPL26L1, ISG15, G6PC3, APBB1, BACC1, RPL30, RP11-231P20.6, RRAS, PDLIM2, PKIG, LAGE3, POP5, SF3B4, ZNF576, LRPAP1,
MRPL32, SIVA1, PRMT1, WDR46, TMSB4XP4, NDUFA8, NDUFB11, MRPS14, APEX1, SPCS1, ERGIC3, BBLN, CLEC11A, RPL19, THAP3, NDUFB10, PDZD11, GABARAP, SNAP47, STMN3, MED10, COX8A, MDK, DDA1, NEDD8

Transcription factor: SNAPC2 (small nuclear RNA activating complex polypeptide 2)
